# PMC6499833-42003 2019 391 MOESM7 ESM.xlsx-NMD Expression up-ID 1

Organism: Homo sapiens
Source: Enrichr library Rummagene signatures
Set type: gene sets mined from supplementary tables of open-access papers
Resource: https://rummagene.com/

Labelled up (1693):
AARSD1, AASDHPPT, AATF, ABCA2, ABCB6, ABCD4, ABCF1, ABHD11, ABHD16A, ABHD18, ABLIM1, ACACA, ACAD9, ACADM, ACADVL, ACER3, ACOT8, ACOX1, ACP1, ACSF3, ACTG1, ACTR10, ACY1, ADA, ADAM15,
ADAM9, ADAMTS17, ADCY9, ADGRG1, ADPGK, ADPRM, AFG1L, AFMID, AGAP3, AGBL5, AGK, AGO2, AK1, AK2, AKAP1, AKAP10, AKAP8, AKAP8L, AKR7A2, AKR7A3, AKR7L, AKT2, ALDH3A1, ALDH3A2, ALDH7A1,
ALG12, ALG2, ALG3, ALG9, ALKBH1, ALKBH4, AMD1, ANKDD1A, ANKFY1, ANKRD11, ANKRD13A, ANKRD27, ANKRD28, ANKS3, ANXA5, AP2A2, AP2B1, AP3S1, AP3S2, APEH, APEX1, APOBEC3B, APOBEC3D, APOBEC3F, APOBEC3G,
APOBEC3H, APOO, APPBP2, APRT, APTX, AQR, ARF4, ARFIP2, ARFRP1, ARHGAP11A, ARHGAP23, ARHGAP27, ARHGAP29, ARHGAP8, ARHGDIA, ARHGEF1, ARHGEF3, ARHGEF39, ARID5A, ARIH2, ARL16, ARL5A, ARL6IP1, ARL6IP6, ARMC10,
ARMC6, ARPC4, ARRDC1, ARSJ, ASB1, ASB13, ASCC1, ASF1B, ASNS, ASPHD1, ASPSCR1, ASRGL1, ATF2, ATG10, ATG12, ATG13, ATG4B, ATG4D, ATG9A, ATL2, ATOSA, ATP2C1, ATP5F1A, ATP5MC2, ATP5PO,
ATP6V0B, ATP6V0D1, ATP6V1D, ATP6V1H, ATPAF2, ATR, ATXN2L, ATXN3, ATXN7L2, AUP1, AURKB, B2M, B4GALT4, BABAM1, BAG1, BANP, BARD1, BCAP29, BCAS3, BCKDK, BCL2L12, BCL2L13, BCL7B, BCLAF1, BDH2,
BECN1, BICD1, BIRC5, BLOC1S5, BLOC1S6, BMP1, BORCS8-MEF2B, BPNT2, BRAT1, BRD4, BRD8, BRD9, BRPF3, BTBD1, BTBD3, BTBD7, BTG2, BTN2A1, BTN2A2, BTN2A3P, BUD23, BUD31, BYSL, BZW2, CAAP1,
CABLES1, CACNA2D3, CACTIN, CALD1, CAMTA1, CAPN7, CAPRIN2, CAPZA2, CARM1, CARS1, CARS2, CBARP, CBLL1, CBLL2, CBR4, CCDC137, CCDC138, CCDC163, CCDC18, CCDC25, CCDC88C, CCDC90B, CCDC91, CCNB1IP1, CCNC,
CCNDBP1, CCNE2, CCNF, CCNL2, CCNO, CCNT1, CCNT2, CCPG1, CCT2, CCT3, CCT5, CCT7, CD151, CD276, CD320, CD44, CD55, CD59, CD63, CDADC1, CDC14B, CDC14C, CDC27, CDCA7, CDH13,
CDIPT, CDK10, CDK2, CDK2AP2, CDK4, CDK7, CDR2, CENPH, CENPN, CENPT, CENPU, CENPV, CEP192, CEP20, CEP41, CEP76, CEP85, CEP95, CES2, CFAP298, CFDP1, CHCHD10, CHCHD5, CHIC1, CHMP7,
CHN1, CHORDC1, CHP1, CHPT1, CHTF18, CHTF8, CIAO2A, CIAO2B, CIBAR1, CINP, CIRBP, CISD2, CKB, CLASRP, CLK1, CLK3, CLNS1A, CLPTM1, CLPX, CMAS, CMC1, CMC2, CMPK1, CMTM7, CNEP1R1,
CNN2, CNOT2, CNOT7, CNOT9, CNTNAP3, CNTNAP3B, CNTNAP3C, COA8, COMMD10, COMMD2, COMMD4, COMT, COPS3, COPS5, COPS6, COPS7A, COPS7B, COPS8, COPZ2, COQ2, COQ6, COQ7, COX11, COX17, COX18,
COX4I1, COX6C, CPLANE1, CPNE7, CPSF2, CPSF7, CRAT, CREBZF, CRKL, CRYZL1, CS, CSNK1D, CSNK1E, CSTF3, CSTPP1, CTDNEP1, CTNNA1, CTSA, CUL5, CUTC, CYB5D1, CYBC1, CYFIP2, CYP20A1, CYTH2,
DBF4, DCAF11, DCAF17, DCBLD1, DCK, DCLK2, DCTD, DCTN1, DCTN2, DCTN4, DCTN5, DCUN1D1, DCUN1D2, DCUN1D5, DDA1, DDR1, DDX11, DDX11L8, DDX12P, DDX19A, DDX39A, DDX41, DDX42, DDX46, DDX49,
DDX5, DDX50, DDX52, DDX54, DDX55, DDX56, DEAF1, DECR1, DEF8, DEK, DERA, DERL2, DERPC, DET1, DFFB, DGCR6, DGCR6L, DHPS, DHRS7B, DHX33, DHX35, DHX8, DIABLO, DIMT1, DKC1,
DLG1, DLST, DMAC2, DMKN, DMPK, DMTF1, DMTN, DNAJA2, DNAJA4, DNAJB14, DNAJC16, DNAJC2, DNAJC24, DNAJC25, DNAJC25-GNG10, DNAJC5, DNAJC7, DNMT1, DNTTIP2, DONSON, DPAGT1, DPH2, DPP7, DPY19L4, DRC4,
DRG1, DTYMK, DUS1L, DUS3L, DUS4L, DUSP12, DUSP22, E2F4, E2F6, EAPP, EARS2, EBAG9, ECHDC1, ECI2, EEF1B2, EEF1D, EEF2KMT, EFTUD2, EIF2A, EIF2B4, EIF3E, EIF3J, EIF3L, EIF3M, EIF4A1,
EIF4A2, EIF4B, EIF4G1, EIF6, EIPR1, ELAPOR1, ELAPOR2, ELOVL6, ELP2, EMC1, EMC10, EMC4, EMC9, EMD, EME1, EME2, EML1, EMP3, ENDOV, ENGASE, ENKD1, ENO3, ENOPH1, ENTREP3, ENY2,
EPS15L1, EPS8, ERAL1, ERCC6L2, ERGIC2, ERGIC3, ERRFI1, ESCO1, ESRP2, ESS2, ETFA, ETHE1, EVA1C, EXOC5, EXOSC8, EXOSC9, FAAP20, FAAP24, FAM133A, FAM133B, FAM135A, FAM13A, FAM169A, FAM177A1, FAM185A,
FAM204A, FAM219B, FAM234B, FAM76B, FAM86B1, FAM86B2, FANCA, FASN, FASTKD3, FBL, FBLN1, FBLN5, FBN1, FBXL2, FBXO31, FBXO4, FBXO7, FBXW11, FCF1, FDFT1, FDXR, FECH, FEZ2, FHIP2B, FIBP,
FIS1, FKBP14, FKBP3, FKBP7, FLII, FLNA, FN3KRP, FNDC3A, FNTA, FOXK2, FTH1, FUNDC2, FURIN, FUS, FUT8, FUZ, FXYD5, FYRD1, FYTTD1, FZD6, G3BP1, G6PC3, GABARAP, GABARAPL1, GABARAPL3,
GADD45B, GAK, GALK2, GALNT1, GALNT13, GALT, GANAB, GARIN5A, GATAD2A, GCAT, GCSH, GDA, GDAP1, GDE1, GEMIN2, GFUS, GGCT, GLMN, GLMP, GLOD4, GLS, GLT8D1, GLYR1, GMPR2, GNB5,
GNL3, GOLM1, GOLT1B, GORAB, GORASP1, GPATCH2L, GPATCH8, GPN1, GPS1, GRAMD1A, GRK3, GRK6, GSK3A, GSTT1, GTF2A1, GTF2H3, GTF3A, GTPBP10, GTPBP8, GUSB, H2AC4, H2AC8, H2AJ, H2AX, H2BC5,
HACL1, HAT1, HAUS1, HAUS2, HAUS5, HAUS8, HAX1, HBE1, HDAC3, HDAC8, HEATR6, HEG1, HEMK2, HEXA, HGH1, HIBADH, HIKESHI, HINT1, HJURP, HMBOX1, HMGN1, HMGXB4, HNRNPA1, HNRNPA1L2, HNRNPA1L3,
HNRNPD, HNRNPH1, HNRNPK, HNRNPL, HNRNPLL, HPS3, HPS4, HRAS, HS3ST3B1, HSCB, HSP90AA1, HSP90AA4P, HSP90B1, HSP90B2P, HSPA9, HUS1, HYOU1, IAH1, ICE2, IDH3A, IDS, IFITM2, IFITM3, IFRD2, IFT38,
IFT57, IK, IL10RB, IL11RA, IL17RC, ILF3, ILK, IMP4, IMPA1, IMPDH1, ING3, INO80B, INO80E, INTS11, INTS8, IP6K2, IPO7, IQCB1, IQCE, IQCK, IQGAP2, IRAK4, IREB2, IRF3, IST1,
ISYNA1, ITGA3, ITGB1, ITGB3BP, ITPRID2, JMJD6, JPT1, KANSL2, KANSL3, KARS1, KAT2A, KCNN4, KCTD13, KCTD2, KDM3B, KDM5C, KHDRBS3, KIF20A, KIF22, KIF23, KLHDC2, KLHDC4, KLHL18, KLHL2, KLHL42,
KLK8, KMT5A, KMT5B, KNSTRN, KPNA2, KRI1, KRTCAP3, KXD1, LAMA5, LAMP2, LARP4B, LARP7, LAS1L, LATS1, LCMT1, LDHA, LEMD2, LETMD1, LGALS1, LGALS3BP, LIG1, LIN54, LITAF, LLGL2, LMBR1,
LMBRD1, LNPK, LONP2, LONRF1, LPCAT3, LPCAT4, LRP6, LRP8, LRPAP1, LRR1, LRRC28, LRRC45, LRWD1, LSM4, LSM6, LTA4H, LTBR, LUC7L, LUC7L3, LZTFL1, LZTR1, M6PR, MAEA, MAGOHB, MAK16,
MALL, MAN1B1, MAN2A2, MANF, MAP1LC3B, MAP1LC3B2, MAP1S, MAP2K3, MAP4K2, MAPK3, MAX, MBD2, MBNL2, MCCC2, MCIDAS, MCM4, MCRIP2, MCRS1, MDM2, MED1, MED17, MEF2B, MESD, METAP1, METTL1,
METTL17, METTL22, METTL26, METTL2A, METTL2B, METTL3, METTL8, METTL9, MFAP5, MFSD1, MFSD12, MGAT4B, MGAT5B, MIEF1, MIGA2, MIS18BP1, MKLN1, MKRN3, MKS1, MLF1, MLH1, MLH3, MLST8, MMAB, MMS22L,
MOSMO, MPDU1, MPHOSPH9, MPP3, MPZL1, MRM3, MRPL10, MRPL11, MRPL13, MRPL21, MRPL22, MRPL23, MRPL32, MRPL45, MRPL48, MRPS11, MRPS14, MRPS25, MRPS28, MRPS35, MRPS5, MRPS7, MRRF, MRTFB, MSH5,
MSH6, MSL3, MSRB2, MT1X, MT2A, MTA1, MTA3, MTAP, MTARC1, MTCP1, MTDH, MTERF1, MTERF4, MTFMT, MTFR1, MTHFS, MTHFSD, MTMR10, MTMR14, MTMR4, MTO1, MTRR, MTX1, MTX2, MUS81,
MVK, MYO5C, MYOCD, NAA11, NAA25, NACA, NADK, NADSYN1, NAE1, NAP1L1, NAP1L4, NAPA, NARF, NARS2, NASP, NCAPH2, NCBP1, NCBP3, NCEH1, NDE1, NDUFA11, NDUFA13, NDUFA3, NDUFA5, NDUFA7,
NDUFAF1, NDUFAF5, NDUFAF6, NDUFAF7, NDUFB4, NDUFB5, NDUFS1, NDUFS4, NDUFS7, NDUFS8, NDUFV1, NEDD8, NEK4, NELFA, NELFCD, NELFE, NEMP2, NFKBID, NFS1, NHERF1, NIPA1, NIT2, NKAPD1, NKIRAS2, NKTR,
NLE1, NME1, NME4, NME7, NMNAT1, NMRAL1, NMT1, NOB1, NOD1, NOL12, NOL8, NOP16, NOP58, NOS1AP, NPRL2, NPRL3, NRG4, NSD2, NSFL1C, NSMCE2, NSRP1, NSUN2, NSUN4, NT5C, NT5C2,
NT5C3A, NT5C3B, NT5DC1, NT5M, NTAN1, NTMT1, NUBP2, NUDCD1, NUDT22, NUDT5, NUMA1, NUP107, NUP155, NUP35, NUP42, NUP50, NUP54, NUP58, NUP62CL, NUP85, NXF1, OAZ1, OGFOD1, OGFOD3, OSBP,
OSBPL9, OTULIN, OXLD1, OXNAD1, OXSM, P2RX4, P2RX5, P4HB, PABPC1, PABPC3, PABPC4, PACRGL, PALB2, PAM16, PANK2, PANK4, PAPOLG, PAQR3, PARP12, PARP6, PARP8, PAXIP1, PBK, PBXIP1, PCBP2,
PCCB, PCMT1, PCNP, PCNX4, PCYT1A, PDCD11, PDCD2, PDCD5, PDCD6IP, PDE8A, PDHB, PDIA3, PDIA5, PDLIM7, PDSS1, PEDS1, PEDS1-UBE2V1, PEMT, PES1, PET100, PEX19, PFDN4, PFDN5, PFN2, PGAP2,
PGM3, PGP, PGS1, PHF20L1, PHF3, PIAS1, PIAS2, PICALM, PIDD1, PIEZO1, PIGB, PIGF, PIGH, PIGK, PIGS, PIGT, PIGX, PIH1D1, PIK3C2A, PIK3R2, PIP4P2, PKD1, PKM, PKP4, PLEKHA3,
PLEKHM1, PLK1, PLOD2, PLOD3, PLS3, PLSCR1, PLXND1, PMM2, PMPCB, PNISR, PNPO, PNPT1, POC1B, PODXL, POLD1, POLD4, POLG2, POLR1A, POLR1B, POLR2C, POLR2E, POLR2F, POLR2G, POLR2I, POLR2J,
POLR2J2, POLR2J3, POLR2L, POLR3E, POLR3H, POLRMT, PON2, POP4, POT1, PPA1, PPA2, PPAT, PPHLN1, PPIA, PPID, PPIE, PPM1A, PPM1D, PPOX, PPP1R16A, PPP1R2, PPP1R21, PPP1R2B, PPP1R2P1, PPP2R1A,
PPP2R2B, PPP2R3C, PPP2R5C, PPP2R5D, PPP3CA, PPP4R1, PPP4R3A, PPP5C, PRDM13, PRDM6, PRELID1, PRELID3B, PRICKLE4, PRKAB1, PRKAG1, PRKAR1A, PRKCSH, PRKRA, PRMT1, PRMT3, PRMT5, PRMT7, PRORP, PRP4K, PRPF39,
PRPSAP2, PRR14L, PRR5, PSMA1, PSMA2, PSMA3, PSMA6, PSMB3, PSMB5, PSMC3, PSMC5, PSMC6, PSMD1, PSMD13, PSMD2, PSMD9, PSME3, PSME3IP1, PSMG1, PSPC1, PSPH, PTCD2, PTDSS1, PTGES3L-AARSD1, PTGR1,
PTK7, PTPN2, PTPRK, PTS, PUM2, PUS7, PVR, PWP1, PWWP2A, PXN, PYROXD1, QDPR, QKI, QPCTL, QTMAN, R3HDM4, RAB17, RAB28, RAB2A, RAB31, RAB34, RAB5A, RAB5IF, RAB8B, RABGEF1,
RACK1, RAD1, RAD23A, RAD51, RAD51AP1, RAD51C, RAD54B, RAD9A, RAE1, RAET1E, RAET1G, RAET1L, RAI14, RALA, RBBP4, RBCK1, RBM14, RBM14-RBM4, RBM28, RBM34, RBM38, RBM39, RBM41, RBM4B, RBM5,
RBM6, RBM7, RBMX, RBPJ, RBPMS, RCCD1, RCE1, RCHY1, RCOR3, RDH11, RDH13, RDX, RECQL4, REEP5, RETREG2, REV1, REX1BD, REXO1, REXO2, RFC1, RFC2, RFTN1, RHBDD2, RHBDD3, RHEB,
RHOT1, RHOT2, RIC8A, RIDA, RIMKLB, RIN3, RINT1, RIPK2, RMND5B, RMP64, RNASEH1, RNASEH2C, RNASEK, RNF10, RNF121, RNF126, RNF13, RNF141, RNF149, RNF181, RNF212, RNF217, RNF25, RNF40, RNF8,
RNFT1, RNMT, ROGDI, RPAIN, RPF2, RPL13A, RPL14, RPL21, RPL22L1, RPL27, RPL27A, RPL29, RPL3, RPL30, RPL36A, RPL8, RPLP0, RPLP0P6, RPN2, RPS14, RPS15A, RPS19BP1, RPS25, RPS3, RPS3A,
RPS6KA4, RPS6KB1, RPS6KB2, RPS9, RRM1, RRP1, RRP7A, RRP7BP, RRP8, RSAD1, RSL1D1, RSRC2, RSRP1, RTRAF, RWDD4, RYK, SACM1L, SAE1, SAFB, SANBR, SAP30BP, SARAF, SARNP, SARS2, SART3,
SAT2, SCAMP2, SCLY, SCO1, SDAD1, SDF2, SDHA, SDHAF2, SDHC, SEC11A, SEC11C, SEC22A, SEC24C, SEC31A, SEC61A2, SEC63, SELENOK, SELENOT, SELENOW, SEMA3C, SEMA4G, SENP2, SENP6, SEPTIN10, SEPTIN9,
SERF2, SESTD1, SETD2, SETD3, SETD5, SETMAR, SF1, SF3B3, SFPQ, SFSWAP, SFXN1, SFXN2, SGCB, SGSH, SH3BP5, SH3GLB2, SHARPIN, SHKBP1, SHMT2, SIGMAR1, SIRT3, SIRT5, SKA2, SKA3, SKIC8,
SKP1, SKP2, SLC15A4, SLC20A1, SLC20A2, SLC22A5, SLC25A13, SLC25A17, SLC25A3, SLC25A30, SLC25A32, SLC25A36, SLC25A37, SLC25A4, SLC25A40, SLC26A6, SLC29A2, SLC2A14, SLC2A3, SLC35B1, SLC35D4, SLC35F6, SLC38A2, SLC38A9, SLC39A9,
SLC44A2, SLC4A7, SLC5A6, SLC66A1, SLC67A2, SLC6A6, SLC75A1, SLC7A11, SLC7A6, SLCO3A1, SLCO4A1, SLIRP, SMAD4, SMAD6, SMARCE1, SMC1A, SMC4, SMDT1, SMG7, SMIM7, SMURF2, SMYD5, SNAPC5, SNF8, SNRNP27,
SNRNP70, SNRPA1, SNRPD3, SNX15, SNX17, SNX27, SNX7, SON, SORD, SP4, SPATA20, SPATS2, SPDL1, SPG21, SPIDR, SPOPL, SPRING1, SQSTM1, SRCAP, SREBF1, SREK1, SRI, SRM, SRPRB, SRRM2,
SRRT, SRSF1, SRSF10, SRSF2, SRSF3, SRSF4, SRSF5, SRSF6, SRSF7, SSBP4, SSR2, ST13, ST13P4, ST13P5, ST3GAL6, ST7, STAC2, STARD4, STARD5, STAT1, STAT2, STK11, STK32C, STK36, STK38L,
STOML2, STOX2, STRAP, STX16, STX18, STX8, STYXL1, SUB1, SUCLG1, SUGCT, SUGP1, SUGP2, SULT1A1, SULT1A2, SULT1A3, SULT1A4, SULT4A1, SUMF2, SUPT16H, SUPT20H, SUPT3H, SUPT4H1, SYNGR2, TAB2, TADA2A,
TAF15, TAF1C, TAF1D, TAF2, TAF4B, TALDO1, TANGO2, TARBP2, TARDBP, TARS1, TARS3, TATDN1, TBC1D1, TBC1D15, TBC1D17, TBC1D20, TBC1D22A, TBC1D25, TBC1D5, TBCEL, TBL2, TBL3, TCAIM, TCF3, TCIRG1,
TCP1, TCTN2, TECR, TERF2, TESC, TFAP4, TFE3, TGFB1I1, TGFBI, TGFBR1, TGS1, THAP12, THEM4, THG1L, THUMPD2, THY1, TIA1, TICRR, TIMM10B, TIMM29, TIMM44, TIMM8B, TIMMDC1, TIRAP, TKT,
TLK1, TLL1, TM2D1, TM4SF1, TM7SF3, TM9SF1, TMCO6, TMED10, TMED3, TMEM106C, TMEM126A, TMEM126B, TMEM131L, TMEM134, TMEM144, TMEM147, TMEM14B, TMEM14C, TMEM14DP, TMEM14EP, TMEM161B, TMEM18, TMEM201, TMEM208, TMEM214,
TMEM219, TMEM222, TMEM248, TMEM250, TMEM258, TMEM260, TMEM33, TMEM39A, TMEM39B, TMEM41B, TMEM43, TMEM70, TMEM87A, TMF1, TMX2, TNFRSF12A, TNK1, TNPO2, TNRC6A, TOMM40, TOP2B, TOP3A, TOP3B, TOR3A, TPD52,
TPGS2, TPM1, TPM3, TPRA1, TPTEP2-CSNK1E, TRA2A, TRA2B, TRAP1, TRAPPC1, TRAPPC2L, TRAPPC4, TRAPPC6B, TRIP4, TRIP6, TRIR, TRIT1, TRMT1, TRMT10B, TRMU, TRNT1, TRPC1, TSC22D1, TSC22D2, TSEN15, TSEN2,
TSEN54, TSLIG1, TSPAN5, TSPYL2, TSR1, TSR3, TTC19, TTC38, TTC7A, TTC9C, TUBA1B, TUBB6, TUBE1, TUBGCP4, TUFM, TULP3, TWF1, TWIST1, TWSG1, TXNDC11, TXNDC9, TXNL4A, TYW5, U2AF1L4, U2AF2,
UBA2, UBA5, UBE2B, UBE2D3, UBE2E2, UBE2F, UBE2G1, UBE2G2, UBE2J2, UBE2K, UBE2V2, UBE2W, UBE2Z, UBL4A, UBN1, UBP1, UBXN4, UBXN7, UGP2, UIMC1, UMPS, UNG, UNK, UPP1, UQCC1,
UQCC6, UQCRB, UQCRC1, UQCRC2, USP10, USP3, USP39, USP46, USP53, USP7, UTP18, VAPB, VCPKMT, VDR, VEZT, VIM, VIRMA, VMA12, VMA22, VPS25, VPS26A, VPS41, VTI1B, WAC, WASHC3,
WDR11, WDR20, WDR45B, WDR55, WDR73, WDR75, WEE1, WIPI1, WWC2, XPA, XPNPEP3, XPO1, XPO5, XPO6, XYLT2, YAF2, YIPF1, YIPF3, YLPM1, YWHAE, YWHAH, ZBTB35, ZBTB48, ZC3H15, ZC3H7A,
ZCCHC14, ZCCHC4, ZDHHC17, ZDHHC23, ZDHHC3, ZDHHC7, ZFAND1, ZFC3H1, ZFR, ZGRF1, ZHX3, ZKSCAN5, ZMAT2, ZNF142, ZNF180, ZNF213, ZNF266, ZNF267, ZNF276, ZNF420, ZNF532, ZNF561, ZNF562, ZNF585A, ZNF585B,
ZNF592, ZNF652, ZNF687, ZNF692, ZNF707, ZNF791, ZNF830, ZNF836, ZNF841, ZNG1A, ZNG1B, ZNG1C, ZNG1E, ZNG1F, ZPR1, ZSWIM7, ZW10, ZWINT

Study: PMC6499833
